Organism: Rattus norvegicus
Source: Gene Ontology annotations
Aspect: biological process
Evidence codes: IBA biological aspect of ancestor; IEA electronic annotation; IMP mutant phenotype; ISO sequence orthology; ISS sequence or structural similarity

Genes annotated directly (6):
- Aurkb (aurora kinase B): involved in, ISS
- Cep55 (centrosomal protein 55): involved in, IBA; IEA; ISO
- Chmp4c (charged multivesicular body protein 4C): involved in, ISS; ISO
- Mitd1 (microtubule interacting and trafficking domain containing 1): involved in, IBA; IEA; ISO
- Stx2 (syntaxin 2): involved in, IMP PMID:12737809
- Vps4a (vacuolar protein sorting 4 homolog A): involved in, ISS; ISO

Genes annotated directly: involved in, ISO (8):
- Chmp2a (charged multivesicular body protein 2A)
- Chmp2b (charged multivesicular body protein 2B)
- Vps4b (vacuolar protein sorting 4 homolog B)
- Pdcd6ip (programmed cell death 6 interacting protein)
- Ube2m (ubiquitin-conjugating enzyme E2M)
- Chmp4b (charged multivesicular body protein 4B)
- Chmp1b (charged multivesicular body protein 1B)
- Kif20a (kinesin family member 20A)

Genes annotated directly: involved in, IEA; ISO (10):
- Chmp1a (charged multivesicular body protein 1A)
- Chmp3 (charged multivesicular body protein 3)
- Chmp5 (charged multivesicular body protein 5)
- Chmp6 (charged multivesicular body protein 6)
- Chmp7 (charged multivesicular body protein 7)
- Ist1 (IST1 factor associated with ESCRT-III)
- Mtmr3 (myotubularin related protein 3)
- Mtmr4 (myotubularin related protein 4)
- Spart (spartin)
- Zfyve19 (zinc finger FYVE-type containing 19)

GO term: midbody abscission
The process by which the midbody, the cytoplasmic bridge that connects the two prospective daughter cells, is severed at the end of mitotic cytokinesis, resulting in two separate daughter cells.
Identifier: GO:0061952
Synonyms: cell separation during cytokinesis; cytokinetic abscission
Parent terms: is a membrane organization; is a mitotic cytokinetic process
